Organism: Homo sapiens
Source: miEAA, miRTarBase mature

microRNAs (37):
- hsa-miR-125b-2-3p
- hsa-miR-1273h-5p
- hsa-miR-149-3p
- hsa-miR-1827
- hsa-miR-218-5p
- hsa-miR-30b-3p
- hsa-miR-30c-1-3p
- hsa-miR-30c-2-3p
- hsa-miR-3122
- hsa-miR-3165
- hsa-miR-3665
- hsa-miR-3689a-3p
- hsa-miR-3689b-3p
- hsa-miR-3689c
- hsa-miR-383-3p
- hsa-miR-3913-5p
- hsa-miR-3974
- hsa-miR-4457
- hsa-miR-450a-1-3p
- hsa-miR-4728-5p
- hsa-miR-4736
- hsa-miR-513b-5p
- hsa-miR-6089
- hsa-miR-624-3p
- hsa-miR-6513-5p
- hsa-miR-6779-5p
- hsa-miR-6780a-5p
- hsa-miR-6785-5p
- hsa-miR-6788-5p
- hsa-miR-6799-5p
- hsa-miR-6808-5p
- hsa-miR-6883-5p
- hsa-miR-6893-5p
- hsa-miR-7106-5p
- hsa-miR-7977
- hsa-miR-887-5p
- hsa-miR-940

microRNA set: TTC21B
